Organism: Oreochromis niloticus
Source: singleCellBase
Tissue: Kidney

Markers, PMID 32971213 (11):
- nccrp1 (P1, F-box associated domain containing)
- CXCR2-like
- ltb4r (leukotriene B4 receptor)
- lipca (lipase C, hepatic type a)
- SIGLEC7
- CLEC4D
- SML
- CD209-like
- stbd1 (starch binding domain 1)
- grnb (granulin b)
- cxcr2 (C-X-C motif chemokine receptor 2)

Markers, PMID 32971213 (3):
- LOC100699580 (T-cell surface glycoprotein CD3 epsilon chain)
- PRF1
- sh2dla

Cell type: T cells, Kidney
Subtypes: Non-specific cytotoxic T cells
Papers: Single-cell RNA-seq reveals different subsets of non-specific cytotoxic cells in teleost
